# postganglionic parasympathetic fiber development (GO:0021784)

Organism: Homo sapiens
Source: miEAA, GO Annotations indirect mature

microRNAs (54):
hsa-miR-603, hsa-miR-557, hsa-miR-4789-3p, hsa-miR-302b-5p, hsa-miR-507, hsa-miR-548f-5p, hsa-miR-22-5p, hsa-miR-148b-3p, hsa-miR-4672, hsa-miR-410-3p, hsa-miR-19b-3p, hsa-miR-1912-3p, hsa-miR-548an, hsa-miR-362-3p, hsa-miR-8066, hsa-miR-190a-3p, hsa-miR-153-3p, hsa-miR-548x-5p, hsa-miR-2116-5p, hsa-miR-4724-5p, hsa-miR-329-3p, hsa-miR-5583-5p, hsa-miR-302d-5p, hsa-miR-7-5p, hsa-miR-19a-3p,
hsa-miR-140-3p, hsa-miR-33a-3p, hsa-miR-548aj-5p, hsa-miR-128-3p, hsa-miR-4307, hsa-miR-548e-5p, hsa-miR-548aw, hsa-miR-450b-5p, hsa-miR-4282, hsa-miR-1295b-5p, hsa-miR-4255, hsa-miR-4304, hsa-miR-466, hsa-miR-8485, hsa-miR-3124-3p, hsa-miR-499b-5p, hsa-miR-3941, hsa-miR-3680-3p, hsa-miR-9-5p, hsa-miR-1468-3p, hsa-miR-3129-3p, hsa-miR-409-3p, hsa-miR-4499, hsa-miR-448, hsa-miR-96-5p,
hsa-miR-133a-5p, hsa-miR-129-5p, hsa-miR-548g-5p, hsa-miR-5011-5p
